GO term: citrate transport
Species: Caenorhabditis elegans
Database: Gene Ontology annotations
Description: The directed movement of citrate, 2-hydroxy-1,2,3-propanetricarboxylate, into, out of or within a cell, or between cells, by means of some agent such as a transporter or pore.
Identifier: GO:0015746
Parent terms: is a tricarboxylic acid transport
Child terms with annotated genes: mitochondrial citrate transmembrane transport (2)
Aspect: biological process
Evidence codes: IBA biological aspect of ancestor; IDA direct assay

Genes annotated directly (4):
- B0285.6 (putative transporter B0285.6): involved in, IBA
- nac-1 (Sodium-dependent low-affinity dicarboxylate transporter 1): involved in, IBA
- nac-2 (Sodium-dependent high-affinity dicarboxylate transporter 2): involved in, IDA PMID:14678010; IDA PMID:25617245; IBA
- nac-3 (Sodium-dependent high-affinity dicarboxylate transporter 3): involved in, IBA

Further genes annotated to more specific terms (2):
- K11H3.3 (Putative tricarboxylate transport protein, mitochondrial)
- Y37B11A.3 (Citrate transport protein)
